Factor: CHD7 (chromodomain helicase DNA binding protein 7)
Organism: Homo sapiens
Source: ChIP-Atlas target genes
Method: ChIP-seq peaks within 1 kb of the transcription start site, averaged over public experiments; at most 1,000 genes are listed

Genes ranked by mean peak score (1000):
WDFY1, GNAL, ADRA1A, FBXW10B, FNDC3B, CCDC69, DNAJB12, MAD1L1, LURAP1, SEZ6, PLEKHG5, VAT1L, GXYLT2, AFG2A, NUDT6, FOXP4, DOCK7, CD320, DOK4, PPP1R16B, BFSP1, TBL1X, SLC10A7, DAB1, UROD,
HECTD3, NTMT2, NAV2, APRT, TAF11, ANKS1A, LRRTM3, SLC35D1, PDPN, DICER1, SLC7A5, MTRNR2L2, TNC, MUSK, AKIRIN1, GAPDH, RAB39B, USP44, SOX6, SACS, MTRNR2L8, DHX32, PIPOX, MBNL3, WFDC8,
PGAP3, ERBB2, GDF3, OBI1, LURAP1L, C2CD4C, RAD54B, FSBP, PIKFYVE, FGFR2, TMCC1, KLF15, CER1, CCKBR, UGT2B10, DNMT3B, GSN, CRISPLD1, KLHL4, HESX1, FGD4, FRRS1L, CDH10, SYNPO2, UNC5D,
RABGAP1L, TIMP4, WDR49, METTL21A, PERP, PRICKLE1, FBXO40, NUDT4B, RFFL, HDAC9, LIN28B, LINGO2, NFE2, SMARCA2, ARRDC3, CCDC102A, PDZRN3, MMP10, SDK1, ZBED10P, GFRA1, ARHGEF37, TTC27, LRRTM4, CALD1,
PLPP2, ANK2, HNRNPU, MAP2K5, SPATA22, SLC15A2, DACH2, OR51H1, NRG1, MTCL1, VEZT, KCTD6, FGD6, WLS, PCYT1B, RGPD2, RGPD1, PTPRD, CCN2, L3MBTL4, SNRPN, TP53BP1, ZSCAN10, FBP1, CIROZ,
TBC1D16, DPPA4, TRPM3, IGSF1, REST, CTNND2, DLG2, GADD45G, S100A2, MTUS1, SPAG9, ERMN, NEBL, RASAL2, SNX16, DPYSL2, RGS12, PAM, PTGS1, AJUBA, IGDCC3, SYTL2, KCNN2, PIP4P2, CDHR3,
GCNT2, TNK2, DHRS3, CCDC92, DST, PTK2B, GALNT8, RGS5, SASH1, DRC4, DBNDD1, ACCS, TFDP2, SLC2A14, SGK3, JAKMIP1, SLC11A2, MEF2C, NEDD9, RGMB, DMD, KCNIP4, ANP32B, ZNF425, ZNF398,
NUP54, MAP3K12, CEP120, SELENOP, DCLK1, SET, ITGB8, ITPRIP, VOPP1, PTPRZ1, MAP3K8, RCAN1, FAM120B, NUP214, PALM2AKAP2, RNF213, CEACAM21, RBP1, PDE4D, NIN, CNN3, PACSIN2, CAMTA1, CCDC169-SOHLH2, CCDC169,
DMRT1, CRIPTO, TDRP, FOXP2, SLC6A9, RFX4, ADAR, SLCO4C1, MAP1B, RIPOR2, SMAD3, HES5, SCNN1A, LTBR, CLDN2, CBX5, RIF1, TBC1D22A, DDX3X, FERD3L, SALL2, SKIL, HIP1, PHF3, FAM169A,
TM4SF18, TRIM38, PHLDB2, TTC39B, PCBP4, H1-2, PIK3C2B, ZBTB38, CDH2, PHACTR1, PLEKHG1, RORA, KLF17, SLC29A1, GAS2L1, KRTAP13-3, NRCAM, SLFN12, PKNOX2, ZBTB20, LIMCH1, SPHK1, LMO7, ETS1, SEMA3C,
NODAL, COL21A1, TAGLN3, APOLD1, SYNJ2, SH3D19, MTRNR2L9, PAQR3, RTN4, RGS3, LINGO1, POTEE, H2BC6, CNKSR3, QPRT, ETV1, TMEM200B, MACROH2A1, LYPD1, ARHGAP42, KLHDC7A, WASHC1, NOVA1, ZNF202, CLNS1A,
TRIM54, MMRN1, DCLRE1C, TMEM132B, CHI3L2, CDC14B, ABAT, ZNF343, DNMBP, FAM153B, PPP2R1A, CDH9, ADA2, SERPINA11, ESRP1, RNF43, DESI2, CPVL, ACSL1, IL17C, ST18, SHROOM3, RAB34, PRDM5, ANKRD28,
TMEM170B, CLIP1, POTEF, DPP4, LARP1, TNNT2, BEST3, FOXP1, CHN2, MTA3, AHCYL2, SSBP1, CDH17, KIFC3, CCDC102B, C12orf42, ARHGAP24, PITPNM2, A2M, MYO1B, SLC44A2, RCAN3, HTR2B, SOX5, SGMS2,
ETV4, CNGA1, CDK2AP1, NDST1, TACC2, TRIM2, STOX2, PRICKLE2, ASIC2, SYDE2, CNPY1, FEZ2, MYO18A, SLC17A6, NANOG, MYT1L, STRA6, HDAC7, CCND1, ZNF532, CELF2, TMEM74, IER5L, CCDC50, FGF1,
FDX2, TJP2, CCDC15, PLEKHA5, KLHL18, KIF9, TBL1XR1, ABCA5, CPSF4L, SH3RF2, SH3BP4, HOMER1, HNRNPD, CTBS, ABCB4, ABI2, EEIG1, GIMAP5, DAOA, LBR, BTBD3, SERPING1, ACOT6, CP, SLC10A2,
KLHL13, INSYN2B, IFIT3, OSGIN2, PRDM14, PI4KB, SORBS2, ASXL1, PRKAG2, ALDH3A2, SYT1, GEMIN7, FRMD4A, PRKAR1A, EHBP1, PTPN9, OR6C3, ZNF649, NAALAD2, C1QTNF3, WBP1L, MRPL40, HIRA, ATP6V0A4, ZFP36L1,
YAP1, PLAC8, F2RL1, PARVG, PSMD9, IL23A, HPD, ZNF106, HACD4, RNASE9, CRYBA2, PAPPA, OLIG3, UBE2E3, NSMCE4A, BCAT1, TOP3B, PDZRN4, PRTG, OR2A1, ARHGEF7, CCL2, LHX4, ITGB1, RUNX1T1,
INPP4B, TNFRSF11B, COLEC10, BAG6, PODXL, DCAF10, PRR5L, SNTG2, DUSP4, TNFAIP6, PEX5L, MFAP4, MTRNR2L10, TBC1D1, LRP10, CCDC177, LNX1, LIN28A, ZNF608, VCAN, CNTN6, RGPD6, MYLK3, TBC1D8, GAS2L3,
ACIN1, RBM47, RBFOX2, PRRX1, TMEFF1, MDK, KRTAP4-12, RXRG, GPM6B, AXL, FBXO25, BMPR1B, GSAP, EPCAM, ACVR1, DNAH6, NBDY, E2F7, CYB5R3, DGLUCY, DDX60, GLIS1, BCL9L, USP54, LIMS1,
PTHLH, LRP1, PBX1, PHACTR2, BCAS1, ZFP64, TAL1, UBR5, SLC40A1, FABP7, MPP4, ARSL, TLE3, XK, TEAD3, MAPRE2, JUP, NFILZ, AK4, ZNF609, MFHAS1, TMEM37, PDE1A, DLX5, PLAC1,
CCDC172, FBLN1, RASA4B, LANCL2, AKAP19, TLR4, S100A16, DYNLT4, CCNG1, BTBD19, RHD, PMEPA1, IFRD1, KCNRG, ETFDH, C4orf46, FNDC11, DAGLB, BTBD17, BIRC2, ELOVL6, CD200, PDE4B, RHCE, LRRTM1,
DTNA, LRRC8C, IGF2BP3, EIF4E3, SPMIP3, SLC24A2, PLAGL1, MRPS33, ELMO1, DSTN, DISP1, ALPL, AKT3, NKX2-6, FAT1, ZNF488, PLCXD1, PWWP3A, KDELR2, IFT56, SEPTIN9, ERICH6B, ACSS1, LRMDA, BICD1,
NLGN1, NIPAL3, ARHGEF19, GJC1, PRR7, PPP2R1B, POU2F1, PANK2, LTBP1, CDH6, RNASE6, PALLD, CHD7, TRIP4, UBTF, F13A1, ADD2, EIF4G2, ST7, SLC25A16, F11, ANKRD6, MID1, VXN, EPB41L5,
FOXN3, TAPBPL, MTUS2, RYR2, C1orf167, VRTN, NHS, MEST, CTHRC1, GPSM1, TMPRSS3, SPIN1, STMN1, C2CD2, TPRG1L, TMOD3, LMNA, IRAK1BP1, MINDY2, LARGE2, GREM1, ARHGAP19, LAMB3, YWHAQ, AKAP9,
SYT11, IDO2, THEM4, LGR6, SCAMP4, MDM2, CSRNP1, ADAT3, ARHGAP32, DSCAML1, WDR74, DNAJC6, HACD1, ANKS1B, TET3, JAG1, MTF2, DUSP6, ANKRD50, PRRC2B, NMU, TCF4, B3GALT1, HAS3, LINC03103,
MMP2, GAS1, TRIM22, QSER1, ROCK2, LCOR, H3-3A, CDC7, TOM1L1, ROBO4, PCDH18, RPS6KA2, NTNG1, CSNK1A1L, MTRNR2L6, LRP12, SOWAHD, DYNLL2, RPL30, SVIL, GPSM3, ARHGEF11, EFCAB8, DLL3, USP53,
TENM2, SLC16A8, NELL2, BRD2, MAN2C1, GRIK4, DDX31, TMEM213, ODF2, TOX3, SH3TC2, BMP7, PI16, PCIF1, MATN3, TAS2R7, PTH2R, LGI1, HNRNPA2B1, CBX3, SERPINH1, CDH3, FILIP1L, KANK2, TBK1,
EBF2, CYP1B1, CAV1, IQGAP2, HLTF, GRB7, CYP26A1, RHOH, THBS2, LPIN1, NREP, LAMC2, TMEM71, NEDD4, LCTL, INTS12, H4C15, H4C14, GSTCD, CCNE2, NEK1, KCNF1, MSH2, HMGB1, PRR5-ARHGAP8,
PRR5, NEDD4L, MOGAT3, DUSP12, FGF20, TMEM100, RBFOX3, GLUL, EVI5, CDK6, TSGA10IP, STX16, ITM2C, CAB39L, SLCO1C1, SLC25A12, SERPINB1, FGFR3, C6orf132, ABLIM1, EPB41L1, SCHIP1, WDTC1, NADK, KIF1B,
ANKRD1, USP3, NEMF, DOCK9, ZSWIM4, CETN1, CCDC33, COTL1, PHLDA3, PDE7A, MICAL2, DMAP1, SPRED2, PLEC, HECTD2, CD300LD-AS1, SERINC2, PPP1R1B, FAM81B, C22orf39, SPRY2, SPATA12, HERC4, DNAJB4, ARSJ,
PMAIP1, FAM181A, TP53BP2, MARCHF7, ITPRID1, ID2, DYNC2I1, SLC18B1, RASGEF1B, POLDIP3, LRRC27, COL13A1, LLGL1, ERCC1, APBA2, PTX3, POLN, PDCD1LG2, HAUS3, EPHB6, ZNF296, TCN2, SELENOH, PRAME, PES1,
TTC21B, CORO2B, LFNG, H4C11, TPRA1, CLIC1, RASSF10, SF1, THRA, ANGPTL1, IL17D, HOMER3, PKP4, LY6K, KIF21A, RBBP5, EDNRB, CARS2, SPATA13, KY, KRTAP2-3, CDX1, TMEM242, HMGN1, LIX1,
CRYL1, LPAR2, DDX59, UACA, PTPN14, PARP8, MYH2, MAP3K7CL, FMN1, PIM2, PALS1, GATAD2A, CAMKV, ZNF839, MRPL21, IGHMBP2, ADH1B, TAAR2, SEMA6D, PMVK, IL17RD, RUBCNL, MSX1, BAAT, CPA5,
CMKLR1, VANGL2, RFTN2, TPD52L1, HSD17B4, NNMT, MED23, TNS1, SLC28A3, LONRF1, EPHX4, CACNA1H, MCOLN3, MALRD1, GSE1, FNDC3A, KAZN, GLIS2, NEUROG1, MYO6, EMP1, DNAJB2, SLC16A1, KLF7, CALCRL,
SCG3, NKIRAS1, NAT10, MICU3, GBA1, CYREN, SH2D3C, RASSF2, PTPN12, PSKH2, MDFI, HEBP2, B3GLCT, VGLL3, MOGAT2, C4orf51, STX18, KCNMA1, DSTYK, ABCA1, CTSC, C20orf141, AUH, SF3A3, RNF182,
KRTAP4-9, AURKAIP1, SYDE1, RASA4, KCNJ8, LZTS2, CEP135, TLR6, COXFA4, SFT2D3, RCOR3, TSPAN11, RHEB, MAP1LC3C, LCK, H3C2, C10orf67, ERBIN, SPECC1, KDM2A, ASB1, MEX3A, FOS, CDKL5, QTGAL,
PKDCC, MYF6, JADE2, LMOD3, GRK7, PTPRG, PHLDB1, C2CD4A, SPATA31A6, ITM2B, CLASP2, ZHX3, IL1RAPL1, VIM, NUF2, LHX9, PIM1, ARHGEF5, FGF8, NOS1AP, DNAJC10, PTGIS, MEIG1, GSPT1, TUT4,
TMEM220, SLC38A8, SLC22A23, RIN1, NR1H3, MAST4, EEF2, ACP2, TRIB1, TATDN3, NUFIP2, NSL1, SAMD4A, RNF19A, H2BC11, H2AC11, BRI3, SMAD2, SENP7, NDUFS7, TCP11L2, NOSTRIN, FOXH1, TGIF2-RAB5IF, TGIF2,
NDUFC2-KCTD14, NDUFC2, LPAR4, BCHE, TMEM114, SUN1, ZNF747, SMO, NOTO, KRTAP9-2, KRT7, BIK, ADAMTS12, KLF12, NHSL3, THAP1, PSMG3, ZSCAN31, BAZ1A, TRDMT1, SHISA3, AASDH, STPG1, RTL5, MAP2,
BCL9, TECTA, P3H4, FKBP10, CDC42EP3, SSH1, RAP1A, PRTFDC1, PRIM2, NMRK2, CRKL, ZC3HC1, CUEDC1, CELA2A, ARL6, ZP3, ST6GAL1, RANGAP1, ELAVL2, ARHGAP10, TLE2, RPL5, MRPL44, AKAP6, VGLL4
